optic vesicle morphogenesis (GO:0003404)
Danio rerio, FishEnrichr library GO Biological Process GeneRIF

Set type: genes linked to the term through PubMed papers that mention both

Genes (20):
bbs7, cdon, dzank1, ehd1b, ehd3, enpp2, fgf1a, ihha, ihhb, lama1, ninl, plk4, plxna2, prickle2b, sema6a, shha, sox4a, wwtr1, yap1, znf703
